# Generalized aminoaciduria

Organism: Homo sapiens
Source: DisGeNET, all sources
Class: Finding

Score 0.1 to 0.3 (11):
CTNS, CYP27B1, DGUOK, ETFA, ETFB, ETFDH, FAH, SLC2A2, SLC34A1, NGLY1, CYP2R1

UMLS: C1847868
